Gene list: tyro3
Species: Danio rerio
Database: FishEnrichr library GO Biological Process 2018
Set type: genes annotated to a Gene Ontology biological process

Genes (48):
- aggf1 (angiogenic factor with G-patch and FHA domains 1)
- brd4 (bromodomain containing 4)
- csf1ra (colony stimulating factor 1 receptor, a)
- csf1rb (colony stimulating factor 1 receptor, b)
- egfra (epidermal growth factor receptor a (erythroblastic leukemia viral (v-erb-b) oncogene homolog, avian))
- epha2a (eph receptor A2 a)
- epha2b (eph receptor A2 b)
- ephb1 (EPH receptor B1)
- ephb3
- ephb3a (eph receptor B3a)
- ephb4a (eph receptor B4a)
- ephb4b (eph receptor B4b)
- ephb6 (eph receptor B6)
- erbb3a (erb-b2 receptor tyrosine kinase 3a)
- erbb3b (erb-b2 receptor tyrosine kinase 3b)
- erbb4a (erb-b2 receptor tyrosine kinase 4a)
- erbb4b (erb-b2 receptor tyrosine kinase 4b)
- fgfr1a (fibroblast growth factor receptor 1a)
- fgfr1b (fibroblast growth factor receptor 1b)
- flt1 (fms related receptor tyrosine kinase 1)
- flt3 (fms related receptor tyrosine kinase 3)
- flt4 (fms related receptor tyrosine kinase 4)
- il11a (interleukin 11a)
- il11b (interleukin 11b)
- lamtor2 (late endosomal/lysosomal adaptor, MAPK and MTOR activator 2)
- lamtor3 (late endosomal/lysosomal adaptor, MAPK and MTOR activator 3)
- lamtor4 (late endosomal/lysosomal adaptor, MAPK and MTOR activator 4)
- LOC100329589 (ephrin type-A receptor 7)
- met (MET proto-oncogene, receptor tyrosine kinase)
- ngfra (nerve growth factor receptor a (TNFR superfamily, member 16))
- ngfrb (nerve growth factor receptor b)
- ntrk1 (neurotrophic tyrosine kinase, receptor, type 1)
- pdgfba (platelet derived growth factor subunit Ba)
- pdgfbb (platelet derived growth factor subunit Bb)
- pdgfra (platelet-derived growth factor receptor, alpha polypeptide)
- pebp1 (phosphatidylethanolamine binding protein 1)
- rraga (Ras-related GTP binding A)
- rragca (Ras-related GTP binding Ca)
- rragcb (Ras-related GTP binding Cb)
- rragd (ras-related GTP binding D)
- sharpin (SHANK-associated RH domain interacting protein)
- shrprbck1r (sharpin and rbck1 related)
- si:ch73-40a2
- ticam1 (TIR domain containing adaptor molecule 1)
- tie1 (tyrosine kinase with immunoglobulin-like and EGF-like domains 1)
- traf3ip2b (TRAF3 interacting protein 2b)
- traf3ip2l (TRAF3 interacting protein 2-like)
- wnt11 (wingless-type MMTV integration site family, member 11)
